Organism: Homo sapiens
Source: Enrichr library Jensen TISSUES (part 5 of 5)
Set type: genes or proteins expressed in a tissue or cell type
Resource: http://tissues.jensenlab.org/

Genes, continued:
SPA17, SPACA1, SPACA9, SPACDR, SPAG1, SPAG16, SPAG17, SPAG4, SPAG5, SPAG6, SPAG7, SPAG8, SPAG9, SPAM1, SPANXB1, SPANXC, SPANXD, SPANXN4, SPARC, SPARCL1, SPART, SPAST, SPATA12, SPATA17, SPATA18,
SPATA2, SPATA20, SPATA21, SPATA24, SPATA2L, SPATA31D1, SPATA31E1, SPATA31F1, SPATA31G1, SPATA31H1, SPATA32, SPATA33, SPATA45, SPATA6, SPATA6L, SPATA7, SPATA9, SPATC1L, SPATS2, SPATS2L, SPC24, SPC25, SPCS1, SPCS2, SPCS3,
SPDL1, SPDYC, SPDYE4, SPECC1, SPEF1, SPEF2, SPEG, SPEM2, SPEN, SPG11, SPG21, SPHK1, SPHKAP, SPI1, SPIC, SPICE1, SPIDR, SPIN1, SPIN2A, SPIN2B, SPINDOC, SPINK4, SPINK5, SPINK8, SPINT1,
SPIRE1, SPIRE2, SPMAP1, SPMIP10, SPMIP3, SPMIP7, SPMIP8, SPMIP9, SPNS1, SPOCK1, SPOCK2, SPON2, SPOP, SPOPL, SPP1, SPPL2A, SPPL3, SPR, SPRED1, SPRY1, SPRY2, SPRY3, SPRY4, SPRYD3, SPRYD4,
SPRYD7, SPSB1, SPSB3, SPTA1, SPTAN1, SPTB, SPTBN1, SPTBN2, SPTBN4, SPTLC1, SPTLC3, SPTY2D1, SPX, SPZ1, SQLE, SQOR, SQSTM1, SRA1, SRARP, SRBD1, SRC, SRCAP, SRCIN1, SRD5A3, SREBF2,
SREK1, SREK1IP1, SRF, SRFBP1, SRGAP1, SRGAP2, SRGAP3, SRL, SRM, SRMS, SRP19, SRP54, SRP68, SRPK1, SRPK2, SRPK3, SRPRA, SRPRB, SRPX2, SRR, SRRD, SRRM1, SRRM2, SRRM3, SRRM4,
SRRM5, SRRT, SRSF1, SRSF10, SRSF11, SRSF2, SRSF3, SRSF4, SRSF5, SRSF6, SRSF7, SRSF9, SRY, SS18, SS18L1, SS18L2, SSB, SSBP1, SSC4D, SSC5D, SSH1, SSH2, SSH3, SSMEM1, SSR1,
SSR4, SSTR1, SSTR2, SSTR3, SSTR4, SSX1, SSX2, SSX2B, SSX2IP, SSX3, SSX4, SSX5, ST13, ST3GAL1, ST3GAL2, ST3GAL3, ST3GAL4, ST3GAL6, ST6GAL1, ST6GAL2, ST6GALNAC1, ST6GALNAC6, ST7, ST7-OT4, ST8SIA1,
ST8SIA4, ST8SIA5, ST8SIA6, STAB1, STAB2, STAC, STAC2, STAG1, STAG2, STAG3, STAM, STAM2, STAMBP, STAP1, STAP2, STAR, STARD10, STARD13, STARD3, STARD3NL, STARD4, STARD5, STARD6, STARD7, STARD8,
STARD9, STAT1, STAT2, STAT3, STAT4, STAT5A, STAT5B, STAT6, STAU1, STAU2, STBD1, STC1, STC2, STEAP2, STEAP3, STEEP1, STIM1, STIM2, STING1, STIP1, STK10, STK11, STK11IP, STK16, STK17A,
STK17B, STK26, STK31, STK32A, STK32B, STK32C, STK33, STK35, STK36, STK38, STK38L, STK4, STKLD1, STMN1, STMN4, STN1, STOM, STOML1, STOML2, STOML3, STON1, STON2, STOX1, STPG3, STPG4,
STRA13, STRA6, STRAP, STRBP, STRIP1, STRIP2, STRN, STRN3, STS, STT3A, STT3B, STUB1, STX10, STX11, STX12, STX16, STX17, STX18, STX19, STX2, STX3, STX4, STX6, STX7, STX8,
STXBP1, STXBP2, STXBP3, STXBP4, STXBP5, STXBP6, STYK1, STYX, STYXL1, SUB1, SUCLA2, SUCLG1, SUCLG2, SUCNR1, SUCO, SUDS3, SUFU, SUGCT, SUGP1, SUGP2, SUGT1, SULF1, SULT1C2, SULT1C3, SULT1E1,
SULT2A1, SULT2B1, SUMF1, SUMF2, SUMO1, SUMO2, SUMO3, SUMO4, SUN2, SUN3, SUOX, SUPT16H, SUPT20H, SUPT3H, SUPT4H1, SUPT5H, SUPT6H, SUPT7L, SUPV3L1, SURF1, SURF2, SURF6, SUSD2, SUSD3, SUSD4,
SUSD6, SV2A, SV2B, SV2C, SVBP, SVEP1, SVIL, SVIP, SVOP, SVOPL, SWAP70, SWI5, SWSAP1, SWT1, SYBU, SYCE1, SYCE3, SYCP1, SYCP2L, SYCP3, SYDE1, SYDE2, SYF2, SYK, SYMPK,
SYN3, SYNCRIP, SYNDIG1L, SYNE1, SYNE2, SYNE3, SYNGR1, SYNGR3, SYNGR4, SYNJ1, SYNJ2, SYNJ2BP, SYNM, SYNPO, SYNPO2L, SYNRG, SYP, SYPL1, SYT10, SYT11, SYT12, SYT14, SYT15, SYT16, SYT17,
SYT2, SYT5, SYT7, SYT8, SYT9, SYTL1, SYTL2, SYTL3, SYTL4, SYTL5, SYVN1, SZRD1, SZT2, TAAR1, TAB1, TAB3, TAC1, TAC3, TACC1, TACC2, TACC3, TACO1, TACR2, TACR3, TACSTD2,
TADA1, TADA2B, TADA3, TAF1, TAF10, TAF13, TAF1A, TAF1D, TAF1L, TAF4, TAF4B, TAF5, TAF6, TAF6L, TAF7, TAF8, TAF9B, TAFA2, TAFA5, TAFAZZIN, TAGAP, TAGLN, TALDO1, TAMALIN, TAMM41,
TANC2, TANGO2, TANGO6, TANK, TAOK2, TAOK3, TAPBPL, TAPT1, TARBP1, TARBP2, TARDBP, TARM1, TARS2, TAS1R1, TAS2R42, TASL, TASOR, TASOR2, TASP1, TATDN1, TATDN2, TATDN3, TAX1BP1, TAX1BP3, TBATA,
TBC1D1, TBC1D12, TBC1D13, TBC1D14, TBC1D15, TBC1D16, TBC1D19, TBC1D2, TBC1D20, TBC1D21, TBC1D22A, TBC1D22B, TBC1D23, TBC1D24, TBC1D25, TBC1D26, TBC1D2B, TBC1D3, TBC1D30, TBC1D31, TBC1D32, TBC1D3B, TBC1D3C, TBC1D3F, TBC1D3H,
TBC1D4, TBC1D5, TBC1D8, TBC1D8B, TBC1D9, TBC1D9B, TBCA, TBCB, TBCC, TBCD, TBCE, TBCEL, TBCK, TBK1, TBKBP1, TBL1X, TBL1XR1, TBL1Y, TBL3, TBP, TBPL2, TBX10, TBX18, TBX19, TBX2,
TBX21, TBX22, TBX3, TBX4, TBX5, TBXAS1, TC2N, TCAF2, TCAP, TCEA1, TCEA2, TCEA3, TCEAL1, TCEAL2, TCEAL3, TCEAL5, TCEAL6, TCEAL7, TCEAL9, TCEANC2, TCERG1, TCF12, TCF20, TCF21, TCF25,
TCF3, TCF4, TCF7L2, TCFL5, TCHH, TCHP, TCIM, TCIRG1, TCL1A, TCL1B, TCN1, TCN2, TCOF1, TCP1, TCP10L, TCP10L2, TCP10L3, TCP11L1, TCP11L2, TCTA, TCTN1, TCTN2, TCTN3, TDG, TDO2,
TDRD1, TDRD12, TDRD3, TDRD5, TDRD7, TDRD9, TDRKH, TDRP, TEAD3, TEAD4, TEC, TECPR1, TECPR2, TECR, TECTA, TEDC1, TEDC2, TEF, TEFM, TEK, TEKT1, TEKT2, TEKT3, TEKT4, TEKTIP1,
TEKTL1, TELO2, TENM1, TENM2, TENT4A, TENT4B, TENT5A, TENT5D, TEP1, TERB1, TERB2, TERF2, TERF2IP, TES, TESC, TESK2, TESMIN, TESPA1, TET1, TET2, TET3, TEX12, TEX13B, TEX14, TEX2,
TEX22, TEX26, TEX264, TEX29, TEX35, TEX47, TEX55, TEX9, TF, TFAM, TFAP2A, TFAP2B, TFAP2D, TFAP4, TFB1M, TFB2M, TFDP1, TFDP2, TFE3, TFEC, TFF1, TFF3, TFG, TFIP11, TFPI,
TFPT, TFR2, TFRC, TGDS, TGFB1, TGFB1I1, TGFB3, TGFBR1, TGFBR3, TGIF1, TGIF2LY, TGM2, TGM3, TGM4, TGM5, TGM6, TGOLN2, TGS1, THADA, THAP11, THAP2, THAP4, THAP5, THAP6, THAP9,
THBS1, THBS2, THBS4, THEM4, THEM6, THEMIS2, THG1L, THNSL1, THOC1, THOC2, THOC3, THOC6, THOC7, THOP1, THRA, THRAP3, THRB, THRSP, THSD1, THSD4, THSD7B, THUMPD1, THUMPD2, THUMPD3, THYN1,
TIAM1, TIAM2, TIFA, TIGAR, TIGD1, TIGD3, TIGD4, TIGD6, TIGD7, TIMCC, TIMD4, TIMELESS, TIMM10, TIMM10B, TIMM13, TIMM17A, TIMM17B, TIMM21, TIMM23B, TIMM29, TIMM44, TIMM50, TIMM8A, TIMM8B, TIMM9,
TIMMDC1, TIMP1, TIMP2, TIMP3, TIMP4, TINAG, TIPARP, TIPE3, TIPRL, TIRAP, TJAP1, TJP1, TJP2, TJP3, TK1, TK2, TKFC, TKT, TKTL2, TLCD1, TLCD2, TLCD3B, TLCD4, TLDC2, TLE1,
TLE2, TLE3, TLK1, TLN1, TLN2, TLR3, TLR4, TLR5, TLR7, TLR8, TLR9, TLX3, TM2D1, TM2D2, TM2D3, TM4SF1, TM4SF4, TM4SF5, TM6SF1, TM7SF3, TM9SF1, TM9SF2, TM9SF4, TMBIM1, TMBIM6,
TMC2, TMC3, TMC4, TMC5, TMC6, TMC7, TMC8, TMCC1, TMCC2, TMCC3, TMCO4, TMCO5A, TMCO6, TMED1, TMED10, TMED2, TMED3, TMED4, TMED5, TMED6, TMED9, TMEFF2, TMEM102, TMEM106C, TMEM107,
TMEM108, TMEM109, TMEM114, TMEM115, TMEM116, TMEM117, TMEM119, TMEM120B, TMEM121, TMEM126A, TMEM126B, TMEM127, TMEM128, TMEM130, TMEM131, TMEM131L, TMEM132A, TMEM132B, TMEM132C, TMEM132E-DT, TMEM138, TMEM139, TMEM140, TMEM143, TMEM144,
TMEM145, TMEM150A, TMEM151A, TMEM154, TMEM156, TMEM160, TMEM161A, TMEM164, TMEM165, TMEM168, TMEM17, TMEM170B, TMEM171, TMEM175, TMEM176A, TMEM176B, TMEM177, TMEM18, TMEM181, TMEM182, TMEM184B, TMEM184C, TMEM186, TMEM187, TMEM190,
TMEM192, TMEM196, TMEM198, TMEM200A, TMEM200C, TMEM201, TMEM202, TMEM204, TMEM205, TMEM208, TMEM209, TMEM215, TMEM218, TMEM219, TMEM222, TMEM223, TMEM225, TMEM229A, TMEM229B, TMEM230, TMEM231, TMEM232, TMEM233, TMEM235, TMEM237,
TMEM242, TMEM243, TMEM244, TMEM248, TMEM25, TMEM252, TMEM253, TMEM254, TMEM255A, TMEM255B, TMEM258, TMEM259, TMEM26, TMEM260, TMEM266, TMEM268, TMEM31, TMEM35B, TMEM37, TMEM38A, TMEM38B, TMEM39A, TMEM39B, TMEM40, TMEM43,
TMEM44, TMEM45B, TMEM47, TMEM50B, TMEM51, TMEM51-AS2, TMEM52B, TMEM53, TMEM59L, TMEM60, TMEM61, TMEM63C, TMEM64, TMEM65, TMEM67, TMEM68, TMEM69, TMEM70, TMEM71, TMEM74, TMEM74B, TMEM78, TMEM86A, TMEM87A, TMEM87B,
TMEM88, TMEM89, TMEM8B, TMEM9, TMEM92, TMEM94, TMEM98, TMEM9B, TMF1, TMIE, TMIGD2, TMLHE, TMOD3, TMPO, TMPPE, TMPRSS11B, TMPRSS11F, TMPRSS12, TMPRSS15, TMPRSS3, TMPRSS4, TMPRSS7, TMTC2, TMTC3, TMTC4,
TMUB1, TMUB2, TMX1, TMX3, TMX4, TNC, TNFAIP1, TNFAIP2, TNFAIP3, TNFAIP6, TNFAIP8, TNFRSF10A, TNFRSF10B, TNFRSF10C, TNFRSF11A, TNFRSF11B, TNFRSF12A, TNFRSF13B, TNFRSF13C, TNFRSF14, TNFRSF17, TNFRSF19, TNFRSF1A, TNFRSF1B, TNFRSF21,
TNFRSF6B, TNFRSF8, TNFSF10, TNFSF11, TNFSF12, TNFSF13B, TNFSF14, TNFSF15, TNFSF18, TNFSF4, TNFSF9, TNIK, TNIP1, TNIP2, TNIP3, TNK2, TNKS, TNMD, TNN, TNNI2, TNPO1, TNPO2, TNPO3, TNRC18, TNRC6A,
TNS1, TNS3, TNS4, TOB1, TOGARAM2, TOLLIP, TOM1, TOM1L1, TOM1L2, TOMM20, TOMM20L, TOMM22, TOMM34, TOMM40, TOMM40L, TOMM5, TOMM6, TOMM70, TOP1, TOP1MT, TOP2A, TOP2B, TOP3A, TOP6BL, TOPAZ1,
TOPBP1, TOPORS, TOR1A, TOR1AIP1, TOR1B, TOR3A, TOR4A, TOX, TOX3, TOX4, TP53, TP53AIP1, TP53BP1, TP53BP2, TP53I11, TP53I13, TP53I3, TP53INP1, TP53RK, TP53TG3C, TP53TG5, TP63, TP73, TPBG, TPCN2,
TPD52, TPD52L1, TPD52L2, TPD52L3, TPGS2, TPH1, TPH2, TPI1, TPK1, TPM1, TPM3, TPMT, TPP1, TPP2, TPPP, TPPP2, TPR, TPRG1, TPRKB, TPRN, TPRX1, TPST1, TPST2, TPT1, TPX2,
TRA2B, TRABD, TRABD2A, TRADD, TRAF1, TRAF2, TRAF3, TRAF3IP2, TRAF4, TRAF5, TRAF6, TRAF7, TRAFD1, TRAIP, TRAK1, TRAK2, TRAM1, TRAM2, TRANK1, TRAP1, TRAPPC1, TRAPPC11, TRAPPC12, TRAPPC13, TRAPPC14,
TRAPPC2, TRAPPC2L, TRAPPC3, TRAPPC4, TRAPPC5, TRAPPC6A, TRAPPC6B, TRAPPC8, TRAPPC9, TRARG1, TRDMT1, TRDN, TREM1, TREM2, TREML2, TREML4, TRERF1, TREX1, TRH, TRIAP1, TRIB2, TRIB3, TRIM11, TRIM13, TRIM14,
TRIM17, TRIM2, TRIM21, TRIM22, TRIM23, TRIM25, TRIM28, TRIM29, TRIM3, TRIM32, TRIM33, TRIM35, TRIM37, TRIM38, TRIM41, TRIM42, TRIM43, TRIM44, TRIM46, TRIM47, TRIM49C, TRIM5, TRIM50, TRIM51, TRIM52,
TRIM54, TRIM55, TRIM56, TRIM58, TRIM60, TRIM64C, TRIM65, TRIM66, TRIM67, TRIM68, TRIM69, TRIM7, TRIM71, TRIM73, TRIM8, TRIML1, TRIML2, TRIO, TRIOBP, TRIP11, TRIP12, TRIP13, TRIP4, TRIP6, TRIR,
TRIT1, TRMO, TRMT1, TRMT10A, TRMT10B, TRMT10C, TRMT11, TRMT112, TRMT2A, TRMT2B, TRMT5, TRMT6, TRMT61B, TRMT9B, TRMU, TRNAU1AP, TRNT1, TRO, TROAP, TRPA1, TRPC1, TRPC4AP, TRPC6, TRPC7, TRPM1,
TRPM2, TRPM4, TRPM5, TRPM6, TRPM7, TRPM8, TRPT1, TRPV2, TRPV4, TRPV6, TRRAP, TRUB1, TRUB2, TSACC, TSC1, TSC2, TSC22D2, TSEN15, TSEN2, TSEN34, TSEN54, TSFM, TSG101, TSGA10, TSHR,
TSHZ1, TSHZ2, TSHZ3, TSKS, TSLIG1, TSLIG2, TSLIG3A, TSLIG3B, TSLIG3C, TSNAX, TSNAXIP1, TSPAN12, TSPAN13, TSPAN15, TSPAN16, TSPAN2, TSPAN3, TSPAN31, TSPAN32, TSPAN33, TSPAN4, TSPAN6, TSPAN8, TSPAN9, TSPO,
TSPOAP1, TSPYL1, TSPYL2, TSPYL4, TSPYL6, TSR1, TSR2, TSR3, TSSC4, TSSK3, TST, TSTD1, TSTD2, TTBK2, TTC1, TTC14, TTC16, TTC17, TTC19, TTC21A, TTC21B, TTC22, TTC23, TTC23L, TTC24,
TTC27, TTC3, TTC31, TTC32, TTC38, TTC39A, TTC39B, TTC4, TTC5, TTC7A, TTC8, TTC9C, TTF1, TTF2, TTI2, TTK, TTLL1, TTLL10, TTLL11, TTLL12, TTLL13, TTLL2, TTLL4, TTLL5, TTLL6,
TTLL7, TTLL8, TTLL9, TTN, TTPAL, TTR, TTYH1, TUB, TUBA1A, TUBA1B, TUBA1C, TUBA3C, TUBA3E, TUBA4A, TUBA8, TUBAL3, TUBB1, TUBB2A, TUBB2B, TUBB3, TUBB4A, TUBB4B, TUBB6, TUBB8, TUBD1,
TUBE1, TUBG1, TUBG2, TUBGCP2, TUBGCP3, TUBGCP4, TUBGCP5, TUBGCP6, TUFM, TUFT1, TULP2, TULP3, TULP4, TUSC1, TUSC2, TUSC3, TUT4, TUT7, TVP23A, TWF1, TXK, TXLNA, TXLNB, TXLNG, TXN,
TXN2, TXNDC11, TXNDC12, TXNDC15, TXNDC16, TXNDC17, TXNDC2, TXNDC5, TXNDC8, TXNDC9, TXNIP, TXNL1, TXNRD1, TXNRD2, TXNRD3, TYK2, TYMP, TYMS, TYMSOS, TYSND1, TYW1, TYW2, TYW3, TYW5, U2AF1,
U2AF1L4, U2AF2, U2SURP, UACA, UAP1, UAP1L1, UBA1, UBA2, UBA3, UBA5, UBA52, UBA7, UBAC1, UBAC2, UBALD1, UBALD2, UBAP1, UBAP2, UBAP2L, UBASH3A, UBASH3B, UBB, UBC, UBE2C, UBE2E2,
UBE2E3, UBE2F, UBE2G1, UBE2H, UBE2I, UBE2J1, UBE2J2, UBE2K, UBE2L3, UBE2L6, UBE2M, UBE2N, UBE2NL, UBE2O, UBE2QL1, UBE2S, UBE2U, UBE2W, UBE2Z, UBE3A, UBE3B, UBE3C, UBE3D, UBE4A, UBE4B,
UBFD1, UBL4A, UBL4B, UBL7, UBLCP1, UBOX5, UBQLN1, UBQLN2, UBR1, UBR2, UBR3, UBR4, UBR5, UBR7, UBTD1, UBTD2, UBTF, UBXN1, UBXN10, UBXN11, UBXN4, UBXN6, UBXN7, UCHL1, UCHL3,
UCHL5, UCK1, UCKL1, UCMA, UCN, UCN3, UCP1, UCP2, UCP3, UEVLD, UFC1, UFD1, UFL1, UFM1, UFSP1, UFSP2, UGCG, UGDH, UGGT1, UGGT2, UGP2, UGT2A1, UGT2B4, UGT8, UHRF2,
UIMC1, ULBP1, ULBP3, ULK2, ULK3, ULK4, UMODL1-AS1, UMPS, UNC13A, UNC13B, UNC13C, UNC45A, UNC45B, UNC50, UNC5C, UNC5CL, UNC5D, UNC93A, UNC93B1, UNG, UNK, UPB1, UPF1, UPF3A, UPF3B,
UPK1B, UPK2, UPK3A, UPK3B, UPRT, UQCC1, UQCC2, UQCC3, UQCC4, UQCC6, UQCRB, UQCRC1, UQCRC2, UQCRFS1, UQCRH, UQCRQ, URB1, URB2, URGCP, URM1, UROC1, UROD, UROS, USE1, USF1,
USF3, USH1C, USH1G, USHBP1, USO1, USP1, USP10, USP11, USP12, USP13, USP14, USP15, USP16, USP17L10, USP17L13, USP17L15, USP17L18, USP17L2, USP17L20, USP17L21, USP2, USP20, USP21, USP22, USP24,
USP25, USP28, USP30, USP31, USP32, USP33, USP34, USP35, USP36, USP37, USP4, USP40, USP42, USP43, USP44, USP45, USP46, USP47, USP48, USP49, USP5, USP50, USP53, USP54, USP6NL,
USP7, USP8, USP9X, USPL1, UST, UTP11, UTP14A, UTP14C, UTP18, UTP23, UTP25, UTP3, UTP4, UTP6, UTRN, UTS2, UTS2B, UTY, UVRAG, UVSSA, UXT, VAMP1, VAMP5, VAMP7, VAMP8,
VANGL1, VAPA, VAPB, VASH1, VASH2, VASN, VASP, VAV1, VAV2, VAV3, VAX1, VBP1, VCAM1, VCAN, VCF1, VCF2, VCL, VCP, VCPKMT, VDAC1, VDAC2, VDAC3, VEGFA, VEGFD, VENTX,
VEPH1, VEZF1, VEZT, VGLL3, VGLL4, VILL, VIP, VIPAS39, VIPR1, VIRMA, VIT, VKORC1, VKORC1L1, VLDLR, VMA12, VMA21, VMA22, VMO1, VMP1, VNN1, VNN2, VNN3P, VPREB1, VPREB3, VPS13A,
VPS13C, VPS16, VPS18, VPS25, VPS26A, VPS26B, VPS26C, VPS28, VPS29, VPS33A, VPS33B, VPS35, VPS36, VPS37A, VPS37B, VPS37C, VPS37D, VPS39, VPS41, VPS45, VPS4A, VPS4B, VPS50, VPS51, VPS53,
VPS9D1, VRK1, VRK2, VRK3, VRTN, VSIG1, VSIG2, VSIG4, VSIG8, VSIR, VSTM1, VSTM2A, VSTM2L, VSTM4, VSTM5, VTA1, VTCN1, VTI1A, VTI1B, VWA1, VWA2, VWA3A, VWA3B, VWA5A, VWA5B1,
VWA5B2, VWA8, VWC2, VWCE, VWDE, VXN, WAC, WAPL, WAS, WASF1, WASF2, WASF3, WASH4P, WASHC2A, WASHC3, WASHC4, WASHC5, WASL, WBP1, WBP11, WBP1L, WBP4, WDCP, WDFY1, WDFY3,
WDFY4, WDPCP, WDR1, WDR11, WDR12, WDR13, WDR18, WDR19, WDR20, WDR24, WDR25, WDR26, WDR27, WDR3, WDR31, WDR33, WDR35, WDR36, WDR37, WDR38, WDR41, WDR43, WDR44, WDR45B, WDR47,
WDR48, WDR49, WDR53, WDR54, WDR55, WDR59, WDR5B, WDR6, WDR62, WDR64, WDR7, WDR70, WDR72, WDR73, WDR75, WDR76, WDR77, WDR81, WDR83, WDR86, WDR87, WDR88, WDR89, WDR90, WDR91,
WDR93, WDR97, WDTC1, WEE1, WEE2, WFDC1, WFDC2, WFDC5, WFDC8, WFDC9, WFIKKN1, WFIKKN2, WFS1, WHAMM, WHRN, WIPF2, WIPF3, WIPI1, WIPI2, WIZ, WNK1, WNK2, WNK4, WNT10A, WNT10B,
WNT16, WNT2, WNT3A, WNT4, WNT6, WNT7A, WNT7B, WNT8A, WNT8B, WNT9A, WNT9B, WRAP53, WRN, WRNIP1, WSCD1, WSCD2, WT1, WTAP, WWC1, WWC2, WWC3, WWOX, WWP1, WWP2, WWTR1,
XAF1, XAGE2, XAGE3, XAGE5, XBP1, XIAP, XIRP1, XIRP2, XK, XKR3, XKR4, XKR6, XKRX, XPA, XPC, XPNPEP1, XPNPEP2, XPO1, XPO5, XPO7, XPOT, XRCC1, XRCC4, XRCC5, XRCC6,
XRN1, XTBD1, XYLB, XYLT1, YAE1, YAF2, YAP1, YARS1, YARS2, YBEY, YBX1, YBX3, YEATS2, YES1, YG018, YI025, YI029, YIF1A, YIF1B, YIPF2, YIPF3, YIPF4, YIPF6, YIPF7, YJU2,
YJU2B, YK004, YKT6, YLPM1, YO026, YOD1, YP010, YP021, YPEL1, YPEL2, YPEL3, YPEL4, YPEL5, YQ037, YS003, YS045, YT011, YTHDC1, YTHDF2, YU007, YWHAB, YWHAE, YWHAG, YWHAH, YWHAZ,
YY1, YY1AP1, YY2, ZAP70, ZBBX, ZBED10P, ZBED11, ZBED2, ZBED3, ZBED4, ZBED5, ZBED8, ZBED8L, ZBP1, ZBTB1, ZBTB10, ZBTB11, ZBTB14, ZBTB16, ZBTB17, ZBTB2, ZBTB20, ZBTB21, ZBTB24, ZBTB26,
ZBTB3, ZBTB33, ZBTB34, ZBTB35, ZBTB37, ZBTB39, ZBTB4, ZBTB41, ZBTB42, ZBTB44, ZBTB45, ZBTB46, ZBTB48, ZBTB49, ZBTB5, ZBTB6, ZBTB7A, ZBTB7B, ZBTB8A, ZC2HC1A, ZC2HC1B, ZC2HC1C, ZC3H10, ZC3H11A, ZC3H11D,
ZC3H12A, ZC3H12B, ZC3H12C, ZC3H12D, ZC3H13, ZC3H14, ZC3H15, ZC3H18, ZC3H3, ZC3H4, ZC3H6, ZC3H7B, ZC3H8, ZC3HAV1L, ZC3HC1, ZC4H2, ZCCHC10, ZCCHC12, ZCCHC2, ZCCHC24, ZCCHC3, ZCCHC4, ZCCHC7, ZCCHC8, ZCCHC9,
ZCWPW1, ZCWPW2, ZDBF2, ZDHHC1, ZDHHC11, ZDHHC11B, ZDHHC12, ZDHHC13, ZDHHC15, ZDHHC18, ZDHHC2, ZDHHC20, ZDHHC23, ZDHHC24, ZDHHC3, ZDHHC4, ZDHHC7, ZDHHC9, ZEB1, ZER1, ZFAND1, ZFAND2A, ZFAND2B, ZFAND3, ZFAND4,
ZFAND5, ZFAND6, ZFC3H1, ZFHX2, ZFHX3, ZFHX4, ZFP14, ZFP2, ZFP28, ZFP3, ZFP30, ZFP36, ZFP36L1, ZFP36L2, ZFP37, ZFP41, ZFP42, ZFP69B, ZFP90, ZFPL1, ZFPM1, ZFPM2, ZFR2, ZFTRAF1, ZFX,
ZFYVE1, ZFYVE16, ZFYVE19, ZFYVE26, ZFYVE27, ZG16, ZGLP1, ZGPAT, ZHX2, ZHX3, ZIC1, ZIC3, ZIK1, ZIM3, ZKSCAN1, ZKSCAN3, ZKSCAN4, ZKSCAN5, ZKSCAN7, ZKSCAN8, ZMAT1, ZMAT2, ZMAT5, ZMIZ1, ZMIZ2,
ZMPSTE24, ZMYM2, ZMYM3, ZMYM4, ZMYM5, ZMYND10, ZMYND11, ZMYND19, ZMYND8, ZNF100, ZNF101, ZNF106, ZNF114, ZNF12, ZNF121, ZNF124, ZNF132, ZNF133, ZNF134, ZNF135, ZNF14, ZNF140, ZNF142, ZNF143, ZNF146,
ZNF148, ZNF157, ZNF16, ZNF160, ZNF165, ZNF169, ZNF174, ZNF175, ZNF177, ZNF18, ZNF180, ZNF181, ZNF184, ZNF185, ZNF189, ZNF19, ZNF195, ZNF2, ZNF20, ZNF200, ZNF207, ZNF211, ZNF212, ZNF213, ZNF215,
ZNF217, ZNF219, ZNF22, ZNF221, ZNF222, ZNF226, ZNF229, ZNF23, ZNF232, ZNF233, ZNF236, ZNF239, ZNF24, ZNF248, ZNF25, ZNF250, ZNF251, ZNF263, ZNF266, ZNF267, ZNF268, ZNF274, ZNF275, ZNF276, ZNF277,
ZNF280A, ZNF280C, ZNF280D, ZNF281, ZNF282, ZNF287, ZNF292, ZNF296, ZNF3, ZNF30, ZNF300, ZNF317, ZNF318, ZNF320, ZNF322, ZNF324, ZNF326, ZNF329, ZNF333, ZNF33A, ZNF33B, ZNF34, ZNF341, ZNF343, ZNF345,
ZNF346, ZNF347, ZNF35, ZNF354A, ZNF354B, ZNF354C, ZNF358, ZNF362, ZNF365, ZNF367, ZNF37A, ZNF382, ZNF383, ZNF384, ZNF385D, ZNF391, ZNF394, ZNF397, ZNF407, ZNF408, ZNF410, ZNF414, ZNF415, ZNF417, ZNF418,
ZNF419, ZNF420, ZNF425, ZNF426, ZNF428, ZNF430, ZNF431, ZNF436, ZNF438, ZNF439, ZNF44, ZNF440, ZNF442, ZNF443, ZNF444, ZNF445, ZNF446, ZNF449, ZNF45, ZNF451, ZNF454, ZNF460, ZNF461, ZNF462, ZNF467,
ZNF470, ZNF471, ZNF473, ZNF474, ZNF480, ZNF483, ZNF484, ZNF485, ZNF487, ZNF488, ZNF490, ZNF496, ZNF497, ZNF500, ZNF501, ZNF502, ZNF503, ZNF507, ZNF511, ZNF512, ZNF512B, ZNF513, ZNF514, ZNF516, ZNF518B,
ZNF519, ZNF521, ZNF526, ZNF527, ZNF529, ZNF530, ZNF532, ZNF540, ZNF541, ZNF543, ZNF544, ZNF546, ZNF547, ZNF548, ZNF549, ZNF550, ZNF552, ZNF554, ZNF555, ZNF557, ZNF558, ZNF559, ZNF561, ZNF562, ZNF563,
ZNF565, ZNF566, ZNF567, ZNF569, ZNF570, ZNF572, ZNF573, ZNF575, ZNF576, ZNF577, ZNF579, ZNF580, ZNF581, ZNF582, ZNF583, ZNF584, ZNF586, ZNF587, ZNF592, ZNF593, ZNF596, ZNF598, ZNF599, ZNF605, ZNF607,
ZNF608, ZNF609, ZNF610, ZNF613, ZNF614, ZNF615, ZNF618, ZNF619, ZNF620, ZNF622, ZNF623, ZNF624, ZNF626, ZNF627, ZNF628, ZNF638, ZNF639, ZNF641, ZNF644, ZNF646, ZNF649, ZNF653, ZNF654, ZNF655, ZNF658,
ZNF66, ZNF660, ZNF662, ZNF665, ZNF667, ZNF668, ZNF669, ZNF670, ZNF671, ZNF672, ZNF677, ZNF678, ZNF680, ZNF682, ZNF683, ZNF684, ZNF687, ZNF688, ZNF689, ZNF69, ZNF691, ZNF695, ZNF696, ZNF7, ZNF70,
ZNF700, ZNF701, ZNF703, ZNF704, ZNF707, ZNF709, ZNF71, ZNF710, ZNF711, ZNF717, ZNF736, ZNF738, ZNF740, ZNF746, ZNF747, ZNF749, ZNF750, ZNF75A, ZNF75D, ZNF76, ZNF763, ZNF764, ZNF766, ZNF768, ZNF77,
ZNF770, ZNF772, ZNF773, ZNF776, ZNF777, ZNF778, ZNF780A, ZNF780B, ZNF781, ZNF782, ZNF786, ZNF787, ZNF789, ZNF79, ZNF790, ZNF791, ZNF792, ZNF799, ZNF8, ZNF800, ZNF804A, ZNF804B, ZNF805, ZNF81, ZNF812P,
ZNF813, ZNF814, ZNF816, ZNF821, ZNF823, ZNF827, ZNF83, ZNF830, ZNF831, ZNF835, ZNF837, ZNF839, ZNF84, ZNF844, ZNF846, ZNF85, ZNF852, ZNF860, ZNF875, ZNF891, ZNF90, ZNF92, ZNFX1, ZNG1A, ZNG1B,
ZNG1E, ZNG1F, ZNHIT1, ZNHIT6, ZNRD2, ZNRF1, ZNRF3, ZP1, ZP2, ZP3, ZPR1, ZRANB1, ZRANB2, ZRANB3, ZRSR2, ZRSR2P1, ZSCAN12, ZSCAN16, ZSCAN18, ZSCAN2, ZSCAN20, ZSCAN21, ZSCAN22, ZSCAN23, ZSCAN25,
ZSCAN29, ZSCAN30, ZSCAN31, ZSCAN32, ZSCAN4, ZSCAN5A, ZSCAN5B, ZSCAN5C, ZSCAN9, ZSWIM1, ZSWIM2, ZSWIM5, ZSWIM7, ZSWIM8, ZUP1, ZW10, ZWINT, ZXDA, ZXDB, ZYG11A, ZYG11B, ZYX, ZZEF1

Gene set: Bronchus
